Disease: Exercise-induced muscle cramps
Species: Homo sapiens
Database: DisGeNET, all sources
UMLS: C1855578
Class: Finding

Score 0.1 to 0.3 (8):
- CAV3 (caveolin 3)
- DMD (dystrophin)
- LAMP2 (lysosome associated membrane protein 2)
- PFKM (phosphofructokinase, muscle)
- PGAM2 (phosphoglycerate mutase 2)
- PGK1 (phosphoglycerate kinase 1)
- PYGM (glycogen phosphorylase, muscle associated)
- SLC16A1 (solute carrier family 16 member 1)
